Hey1 (hairy/enhancer-of-split related with YRPW motif 1)
Mus musculus, TransmiR v3, ChIP-seq

Level 1: binding at a predicted promoter (1):
- mmu-mir-101c
